# mta2

Organism: Homo sapiens
Source: Harmonizome dataset GeneRIF Biological Term Annotations
Set type: biological term
Association: gene-biological term associations from literature-supported statements describing functions of genes
Measurement: association by literature curation

metastasis associated 1 family, member 2. This gene encodes a protein that has been identified as a component of NuRD, a nucleosome remodeling deacetylase complex identified in the nucleus of human cells. It shows a very broad expression pattern and is strongly expressed in many tissues. It may represent one member of a small gene family that encode different but related proteins involved either directly or indirectly in transcriptional regulation. Their indirect effects on transcriptional regulation may include chromatin remodeling. It is closely related to another member of this family, a protein that has been correlated with the metastatic potential of certain carcinomas. These two proteins are so closely related that they share the same types of domains. These domains include two DNA binding domains, a dimerization domain, and a domain commonly found in proteins that methylate DNA. One of the proteins known to be a target protein for this gene product is p53. Deacetylation of p53 is correlated with a loss of growth inhibition in transformed cells supporting a connection between these gene family members and metastasis. [provided by RefSeq, May 2011] (NCBI Entrez Gene Database, 9219)

Genes (8):
- ARHGDIA (Rho GDP dissociation inhibitor alpha)
- DEFB103B (defensin beta 103B)
- EP300 (EP300 lysine acetyltransferase)
- FSHR (follicle stimulating hormone receptor)
- MBD1 (methyl-CpG binding domain protein 1)
- MTA1 (metastasis associated 1)
- MTA2 (metastasis associated 1 family member 2)
- SP1 (Sp1 transcription factor)
